positive regulation of protein localization to plasma membrane
Caenorhabditis elegans, Gene Ontology annotations

Any process that activates or increases the frequency, rate or extent of protein localization to plasma membrane.

Identifier: GO:1903078
Synonyms: positive regulation of protein localisation in plasma membrane; positive regulation of protein localization in plasma membrane; up regulation of protein localisation in plasma membrane; up regulation of protein localization in plasma membrane; up regulation of protein localization to plasma membrane; up-regulation of protein localisation in plasma membrane
Parent terms: is a regulation of protein localization to plasma membrane; is a positive regulation of protein localization to cell periphery; is a positive regulation of protein localization to membrane
Regulates: positively regulates protein localization to plasma membrane
Child terms with annotated genes: positive regulation of endosome to plasma membrane protein transport (2)
Aspect: biological process
Evidence codes: IBA biological aspect of ancestor; IGI genetic interaction; IMP mutant phenotype

Genes annotated directly (4):
- F19C7.8 (SH3 domain-containing protein): involved in, IBA
- egg-1 (LDL receptor repeat-containing protein egg-1): involved in, IGI with egg-2 (has input chs-1; occurs in oocyte) PMID:20971008
- cbd-1 (Chitin-binding domain protein cbd-1): involved in, IMP (has input chs-1; occurs in oocyte; has input egg-1; occurs in oocyte; has input egg-2) PMID:20971008
- egg-2 (LDL receptor repeat-containing protein egg-2): involved in, IGI with egg-1 (has input chs-1; occurs in oocyte) PMID:20971008

Further genes annotated to more specific terms (2):
- cnt-1 (ANK_REP_REGION domain-containing protein;Arf-GAP with coiled-coil, ANK repeat and PH domain-containing protein 2;Truncated cnt-1)
- arf-6 (ADP-ribosylation factor 6)
